# endoplasmic reticulum lumen (GO:0005788)

Organism: Caenorhabditis elegans
Source: WormEnrichr library GO Cellular Component GeneRIF Predicted zscore
Set type: genes predicted for the term from their co-expression with genes already linked to it

Genes (200):
aagr-4, aass-1, AC3.5, acn-1, acs-22, acs-5, adt-2, alh-3, alh-9, apa-2, apy-1, atn-1, atrn-1, B0303.11, B0395.3, best-14, bli-3, blmp-1, C05D12.3, C09F9.2, C14B9.2, C14H10.3, C15H9.4, C23H3.2, C34F6.10,
C37C3.2, C38H2.2, C46C2.2, C53C11.5, catp-7, cdh-1, cest-26, cest-32, copa-1, cpz-2, csq-1, ctsa-2, cyp-42A1, daf-8, dapk-1, dct-6, dec-7, dhcr-24, dhs-3, dnbp-1, dnj-7, dpy-18, dpyd-1, dre-1, dsc-4,
dys-1, eat-17, eef-1A.2, emb-9, enpl-1, epg-5, epi-1, eps-8, F07A11.4, F09B12.3, F13D2.1, F21C10.7, F41C3.2, F55H12.3, fasn-1, fbn-1, fdgt-1, fln-2, gas-1, gba-1, gck-4, gcp-2.1, gei-1, ges-1, glt-1,
gly-5, gly-8, gob-1, gon-1, gon-2, grh-1, haf-4, haf-9, him-4, hir-1, hrg-11.3, hrg-11.4, hsp-3, hum-6, hxk-3, hyl-2, ifb-1, igcm-1, igdb-2, inx-16, itr-1, itx-1, jac-1, K02F3.2, kcc-1,
kcc-2, ketn-1, klp-4, kola-2, kola-5, kpc-1, lam-1, lam-2, let-2, let-268, let-805, lrp-1, lrp-2, maph-1.1, mca-3, mct-3, mlt-3, mrp-1, mrp-3, mrp-5, mth-1, mua-3, mua-6, ncr-1, nep-17,
nep-2, nhr-119, nhx-4, nhx-8, nid-1, noah-1, noah-2, nra-4, oac-46, pamn-1, pan-1, par-1, pat-2, pcca-1, pcp-3, pes-7, pezo-1, pfas-1, pgm-2, phy-2, pmp-4, pod-2, ptc-3, ptr-13, ptr-14,
ptr-21, pxn-1, pxn-2, R07E3.1, R08F11.1, R148.3, rbc-1, rml-4, sca-1, smp-2, spc-1, spl-3, sptl-2, syg-1, sym-1, T04B8.5, T12D8.9, T16G12.1, T21C9.6, T28C6.7, tag-10, tag-123, tbc-14, tep-1, tln-1,
tps-2, tub-2, tyr-4, tyr-6, uggt-1, unc-116, unc-44, unc-52, unc-70, uso-1, vab-10, vab-19, ver-3, vha-20, vwa-8, W01C8.5, W06A11.1, wdr-62, xdh-1, Y38F2AR.12, Y39G10AR.11, Y43F4A.1, Y54F10AM.8, Y57G11C.31, zoo-1
